Compound: BN82002
Species: Homo sapiens
Database: Probes & Drugs

Targets (10):
- RORC (RAR related orphan receptor C): biochemical pActivity 4.45
- KMT2A (lysine methyltransferase 2A): biochemical pActivity 4.62
- MEN1 (menin 1): biochemical pActivity 4.62
- RECQL (RecQ like helicase): biochemical pActivity 4.5
- TDP1 (tyrosyl-DNA phosphodiesterase 1): biochemical pActivity 5.65
- FFP: biochemical pActivity 4.95
- THRB (thyroid hormone receptor beta): biochemical pActivity 4.6
- FBXO3 (F-box protein 3): biochemical pActivity 5.1
- BLM (BLM RecQ like helicase): biochemical pActivity 4.85
- APEX1 (apurinic/apyrimidinic endodeoxyribonuclease 1): biochemical pActivity 6.55
